GO term: MHC class II receptor activity
Species: Gallus gallus
Database: Gene Ontology annotations
Description: Combining with an MHC class II protein complex and transmitting the signal from one side of the membrane to the other to initiate a change in cell activity.
Identifier: GO:0032395
Parent terms: is a transmembrane signaling receptor activity; is a immune receptor activity
Aspect: molecular function
Evidence codes: IEA electronic annotation

Genes annotated directly (2):
- CD247 (CD247 molecule): contributes to, IEA
- CD3E (CD3 epsilon subunit of T-cell receptor complex): contributes to, IEA
